Organism: Homo sapiens
Source: Enrichr library GWAS Catalog 2025
Set type: genes mapped to variants associated with a trait
Resource: https://www.ebi.ac.uk/gwas

Genes (15):
- CSTPP1 (centriolar satellite-associated tubulin polyglutamylase complex regulator 1)
- NME7 (NME/NM23 family member 7)
- OR4C45 (olfactory receptor family 4 subfamily C member 45 (gene/pseudogene))
- PTPRJ (protein tyrosine phosphatase receptor type J)
- ABO (ABO, alpha 1-3-N-acetylgalactosaminyltransferase and alpha 1-3-galactosyltransferase)
- PROCR (protein C receptor)
- FGG (fibrinogen gamma chain)
- LRP4 (LDL receptor related protein 4)
- ARHGAP29 (Rho GTPase activating protein 29)
- F5 (coagulation factor V)
- CDH13 (cadherin 13)
- ARHGEF28 (Rho guanine nucleotide exchange factor 28)
- FGA (fibrinogen alpha chain)
- F3 (coagulation factor III, tissue factor)
- ABCA4 (ATP binding cassette subfamily A member 4)

Gene list: D-DIMER LEVELS
